Therapeutic Target Database, successful target

Drugs by highest clinical status
Approved: Tisotumab vedotin
Phase 2: ALT-836 (inhibitor); TT-173 (modulator)
Phase 1: MORAb-066
Investigative: D-Pro-Phe-Arg chloromethyl ketone (inhibitor)

Function: Initiates blood coagulation by forming a complex with circulating factor VII or VIIa. The [TF:VIIa] complex activates factors IX or X by specific limited protolysis. TF plays a role in normal hemostasis by initiating the cell-surface assemblyand propagation of the coagulation protease cascade.
Synonyms: Thromboplastin; TF; F3; Coagulation factor III; CD142 antigen
Gene: F3
Target: Tissue factor (F3)
